microRNA set: response to hydroperoxide (GO:0033194)
Species: Homo sapiens
Database: miEAA, GO Annotations indirect mature

microRNAs (149):
hsa-let-7a-5p, hsa-let-7b-5p, hsa-let-7f-5p, hsa-miR-1-3p, hsa-miR-1200, hsa-miR-124-3p, hsa-miR-1248, hsa-miR-125a-5p, hsa-miR-1277-5p, hsa-miR-128-3p, hsa-miR-129-5p, hsa-miR-133a-3p, hsa-miR-133b, hsa-miR-137-3p, hsa-miR-141-5p, hsa-miR-142-3p, hsa-miR-145-5p, hsa-miR-149-5p, hsa-miR-150-5p, hsa-miR-155-5p, hsa-miR-16-5p, hsa-miR-186-3p, hsa-miR-186-5p, hsa-miR-190a-3p, hsa-miR-1914-3p,
hsa-miR-193b-3p, hsa-miR-200b-3p, hsa-miR-200c-3p, hsa-miR-202-3p, hsa-miR-204-5p, hsa-miR-21-5p, hsa-miR-211-5p, hsa-miR-2110, hsa-miR-216a-3p, hsa-miR-216b-3p, hsa-miR-218-5p, hsa-miR-22-3p, hsa-miR-223-3p, hsa-miR-2355-5p, hsa-miR-24-3p, hsa-miR-2467-3p, hsa-miR-27a-3p, hsa-miR-27b-3p, hsa-miR-296-5p, hsa-miR-29b-3p, hsa-miR-29c-3p, hsa-miR-3065-5p, hsa-miR-31-3p, hsa-miR-31-5p, hsa-miR-3127-3p,
hsa-miR-3140-5p, hsa-miR-3153, hsa-miR-3184-5p, hsa-miR-324-5p, hsa-miR-326, hsa-miR-329-3p, hsa-miR-330-3p, hsa-miR-335-5p, hsa-miR-33a-5p, hsa-miR-34a-5p, hsa-miR-362-3p, hsa-miR-3681-3p, hsa-miR-369-3p, hsa-miR-3692-3p, hsa-miR-374a-5p, hsa-miR-374b-5p, hsa-miR-375-3p, hsa-miR-378a-5p, hsa-miR-3941, hsa-miR-410-3p, hsa-miR-423-5p, hsa-miR-4257, hsa-miR-4271, hsa-miR-4276, hsa-miR-4287,
hsa-miR-429, hsa-miR-4292, hsa-miR-4308, hsa-miR-4312, hsa-miR-4428, hsa-miR-4493, hsa-miR-4530, hsa-miR-4533, hsa-miR-466, hsa-miR-4667-5p, hsa-miR-4668-5p, hsa-miR-4672, hsa-miR-4685-3p, hsa-miR-4691-5p, hsa-miR-4700-5p, hsa-miR-4716-3p, hsa-miR-4725-3p, hsa-miR-4747-5p, hsa-miR-4749-3p, hsa-miR-4755-5p, hsa-miR-5006-3p, hsa-miR-5011-5p, hsa-miR-518a-5p, hsa-miR-5190, hsa-miR-5194,
hsa-miR-5196-5p, hsa-miR-520f-5p, hsa-miR-527, hsa-miR-5582-5p, hsa-miR-5590-5p, hsa-miR-5692b, hsa-miR-5692c, hsa-miR-5700, hsa-miR-574-5p, hsa-miR-603, hsa-miR-605-3p, hsa-miR-6083, hsa-miR-612, hsa-miR-6124, hsa-miR-6126, hsa-miR-625-5p, hsa-miR-627-3p, hsa-miR-670-3p, hsa-miR-670-5p, hsa-miR-6733-5p, hsa-miR-6734-5p, hsa-miR-6738-5p, hsa-miR-6739-5p, hsa-miR-6747-3p, hsa-miR-6749-3p,
hsa-miR-6752-3p, hsa-miR-6756-3p, hsa-miR-6780b-5p, hsa-miR-6791-5p, hsa-miR-6792-3p, hsa-miR-6793-3p, hsa-miR-6794-5p, hsa-miR-6796-3p, hsa-miR-6832-3p, hsa-miR-6835-3p, hsa-miR-6852-5p, hsa-miR-6859-3p, hsa-miR-6867-5p, hsa-miR-6871-5p, hsa-miR-711, hsa-miR-7159-5p, hsa-miR-7160-3p, hsa-miR-7977, hsa-miR-8089, hsa-miR-8485, hsa-miR-892b, hsa-miR-922, hsa-miR-92b-3p, hsa-miR-99b-5p
